dethiobiotin import across plasma membrane
Candida parapsilosis CDC317, Gene Ontology annotations

The directed movement of dethiobiotin from outside of a cell, across the plasma membrane and into the cytosol.

Identifier: GO:1905136
Synonyms: dethiobiotin import into cell
Parent terms: is a monocarboxylic acid transport; is a nitrogen compound transport; is a import across plasma membrane; is a carboxylic acid transmembrane transport
Aspect: biological process
Evidence codes: IEA electronic annotation

Genes annotated directly (1):
- CPAR2_802240 (uncharacterized protein): acts upstream of or within, IEA
